Organism: Homo sapiens
Source: MSigDB 2026.2.Hs, GO biological process

Members (345):
ABL1, ABL2, ACTB, ACTL6A, ACTL6B, ADAM8, AGER, AIF1, AKT1, AMBRA1, ANXA1, AP3B1, ARG1, ARG2, ARID1A, ARID1B, ARID2, ASCL2, B2M, BATF, BCL6, BMI1, BMP4, BRD2, BRD4,
BRD7, BTLA, BTN2A2, CAMK4, CARD11, CAV1, CBFB, CBL, CBLB, CCDC88B, CCL19, CCL2, CCL21, CCL5, CCR2, CCR7, CD160, CD1D, CD2, CD209, CD24, CD27, CD274, CD276, CD28,
CD300A, CD3E, CD4, CD40LG, CD46, CD47, CD5, CD55, CD6, CD69, CD70, CD80, CD81, CD86, CDKN2A, CEBPB, CLC, CLECL1, CLPTM1, CR1, CRTAM, CSK, CTLA4, CTSG, CYRIB,
DAPL1, DLG5, DOCK8, DPP4, DUSP10, DUSP3, EBI3, EP300, EPO, FADD, FANCA, FBXO38, FCHO1, FGL1, FLOT2, FOXJ1, FOXN1, FOXO3, FOXP3, FYN, GATA3, GLI2, GLI3, GLMN, GNRH1,
GPNMB, GPR65, HAVCR2, HFE, HHLA2, HLA-A, HLA-DMA, HLA-DMB, HLA-DOA, HLA-DOB, HLA-DPA1, HLA-DPB1, HLA-DQA1, HLA-DQA2, HLA-DQB1, HLA-DQB2, HLA-DRA, HLA-DRB1, HLA-DRB3, HLA-DRB4, HLA-DRB5, HLA-E, HLA-G, HMGB1, HSPD1,
HSPH1, ICOS, ICOSLG, IFNA2, IFNB1, IFNL1, IGF1, IGF2, IGFBP2, IHH, IL10, IL12A, IL12B, IL12RB1, IL12RB2, IL15, IL18, IL1A, IL1B, IL2, IL21, IL23A, IL23R, IL27, IL2RA,
IL2RG, IL36B, IL4, IL4I1, IL6, IL6ST, IL7, IL7R, ILDR2, IRF1, IRF4, JAK2, JAK3, JUNB, KAT2A, KAT5, KCNK18, KLHL22, KLHL25, KLRC4-KLRK1, KLRK1, LAG3, LAPTM5, LAT, LAX1,
LCK, LEF1, LEP, LGALS1, LGALS3, LGALS9, LGALS9B, LGALS9C, LILRB1, LILRB2, LILRB4, LOXL3, LYN, MALT1, MAP3K8, MAPK8IP1, MDK, METTL14, METTL3, MIR181C, MIR21, MIR27A, MIR30B, MTOR, NCK1,
NCK2, NCKAP1L, NFKBID, NFKBIZ, NKAP, NLRP3, NOD2, NR5A2, OPA1, PAG1, PBRM1, PCK1, PDCD1, PDCD1LG2, PDPK1, PHF10, PIK3CD, PIK3R6, PLA2G2A, PLA2G2D, PLA2G2F, PLA2G5, PNP, PPP3CA, PRDM1,
PRELID1, PRKAA1, PRKAR1A, PRKCQ, PRKCZ, PRNP, PSG9, PSMA1, PSMA2, PSMA3, PSMA4, PSMA5, PSMA6, PSMA7, PSMB1, PSMB10, PSMB2, PSMB3, PSMB4, PSMB8, PSMB9, PTPN11, PTPN2, PTPN22, PTPN6,
PTPRC, PYCARD, RAC2, RAG1, RAG2, RARA, RASAL3, RASGRP1, RC3H1, RC3H2, RHOA, RHOH, RIPK3, RIPOR2, RUNX1, RUNX3, SART1, SCRIB, SDC4, SH3RF1, SHH, SIRPA, SIRPB1, SIRPG, SIT1,
SLAMF1, SLC4A2, SLC7A1, SMAD7, SMARCA2, SMARCA4, SMARCB1, SMARCC1, SMARCC2, SMARCD1, SMARCD2, SMARCD3, SMARCE1, SOCS1, SOCS5, SOD1, SOX12, SOX13, SOX4, SPINK5, SPN, SRC, STAT5A, TARM1, TBX21,
TCF7, TESPA1, TFRC, TGFB1, TGFBR2, THY1, TIGIT, TIPE2, TMEM131L, TMIGD2, TNFRSF13C, TNFRSF14, TNFRSF1B, TNFRSF21, TNFSF11, TNFSF14, TNFSF18, TNFSF4, TNFSF8, TNFSF9, TOX, TRAF6, TWSG1, TYK2, UFL1,
VAV1, VCAM1, VNN1, VSIG4, VSIR, VTCN1, XBP1, XCL1, YES1, YWHAG, ZAP70, ZBTB1, ZBTB16, ZBTB7B, ZC3H12A, ZC3H8, ZMIZ1, ZNF683, ZP3, ZP4

Gene set: GOBP_REGULATION_OF_T_CELL_ACTIVATION
regulation of T cell activation
Exact source: GO:0050863
